# mixed gliomas

Organism: Homo sapiens
Source: DisGeNET, all sources
Class: Neoplastic Process

Score 0.3 or more (70):
TP53, IDH1, PTGS2, ACVR1, APOD, ATP1B2, ATRX, BMI1, BRAF, BRCA2, CAT, CDKN2A, CDKN2B, CHI3L1, CLCN2, CLCN3, CLCN5, CCR4, DMXL1, ERBB2, FGF2, FGFR1, FTH1, GDNF, GSTP1,
H3-3A, HLA-A, HLA-B, HLA-C, HRAS, IL12A, IL12B, STMN1, MDK, MGMT, MYB, MYBL1, MYLK, NF1, NTRK1, NTRK2, NTRK3, PLK1, PTEN, RAF1, ROS1, SLC5A5, SOD1, SPP1, TERT,
TFRC, TNF, TOP2A, XBP1, XRCC1, H3C2, PPM1D, TNFSF10, QKI, FAM107A, PHLDB1, PSD3, SUZ12, TRIM29, POT1, RTEL1, XAF1, FBXW7, HMGN5, CCDC26

Score below 0.1, mostly text-mined (6):
- MKI67 (marker of proliferation Ki-67)
- NOS1 (nitric oxide synthase 1)
- NOS2 (nitric oxide synthase 2)
- PCNA (proliferating cell nuclear antigen)
- PDGFRA (platelet derived growth factor receptor alpha)
- MIB1 (MIB E3 ubiquitin protein ligase 1)

UMLS: C0259783
